# hyp7

Organism: Caenorhabditis elegans
Source: WormBase anatomy annotations

Postembryonic large hypodermal syncytium, hermaphrodite

Genes expressed here (25):
- daf-12 (Nuclear hormone receptor HR3;Nuclear hormone receptor family member daf-12): WBPaper00004181
- sur-2 (Mediator of RNA polymerase II transcription subunit 23): WBPaper00002286
- ddb-1 (DNA damage-binding protein 1): WBPaper00028868
- eor-1 (C2H2-type domain-containing protein;Zinc finger protein): WBPaper00005344
- alx-1 (Apoptosis-linked gene 2-interacting protein X 1): WBPaper00026869
- plx-1 (Sema domain-containing protein): WBPaper00005257; WBPaper00025240
- eff-1 (Protein kinase domain-containing protein): WBPaper00005611
- cki-2 (Cyclin-dependent kinase inhibitor domain-containing protein): WBPaper00034720
- lin-36 (Protein lin-36): WBPaper00003632
- egl-18 (Putative transcription factor egl-18): WBPaper00005609; WBPaper00006429
- pry-1 (Axin-like protein pry-1): uncertain, WBPaper00005278
- eps-8 (SAM domain-containing protein;SH3 domain-containing protein): WBPaper00027626
- let-765 (Protein strawberry notch homolog): WBPaper00036029
- mab-5 (Homeobox protein mab-5): WBPaper00001798
- vav-1 (Protein vav;Protein vav-1): WBPaper00026909
- sel-2 (Putative neurobeachin homolog): WBPaper00028987 | uncertain, WBPaper00005281
- vang-1 (Vang-like protein): WBPaper00032129
- lin-12 (lin-12/Notch intracellular domain): WBPaper00002277
- sel-8 (Protein lag-3): uncertain, WBPaper00004207
- nlp-26 (Neuropeptide-Like Protein): WBPaper00059670
- chw-1 (CHp/Wrch Rho-like protein homolog): WBPaper00047137
- eor-2 (EOR-2): WBPaper00005344
- smp-1 (Sema domain-containing protein;Semaphorin-1A): WBPaper00025240
- dab-1 (PID domain-containing protein): uncertain, WBPaper00006219
- ect-2 (Protein ECT2): WBPaper00026774

Further genes annotated to more specific terms (1):
nhr-57

Identifier: WBbt:0004145
Parent terms: is a hyp7 precursor cell
Child terms with annotated genes: P8.pp nucleus (1)
